Organism: Homo sapiens
Source: miEAA, GO Annotations indirect mature

microRNAs (1):
- hsa-miR-335-5p

microRNA set: protein localization to secretory granule (GO:0033366)
